L-lysine:pyruvate alpha-transaminase activity
Arabidopsis thaliana, Gene Ontology annotations

Catalysis of the reaction: L-lysine + pyruvate= epsilon-amino-alpha-ketocaproic acid (KAC) + alanine.

Identifier: GO:0062045
Parent terms: is a amino acid transaminase activity
Aspect: molecular function
Evidence codes: IMP mutant phenotype

Genes annotated directly (1):
- ALD1 (AGD2-like defense response protein 1): enables, IMP PMID:28330936
